Gene list: Red hair 1747 2
Species: Homo sapiens
Database: Enrichr library UK Biobank GWAS v1
Set type: genes mapped to variants associated with a trait
Resource: https://www.ukbiobank.ac.uk/tag/gwas/

Genes (51):
- KIF3B (kinesin family member 3B)
- ASIP (agouti signaling protein)
- BANP (BTG3 associated nuclear protein)
- HCK (HCK proto-oncogene, Src family tyrosine kinase)
- DEFB115 (defensin beta 115)
- NOX4 (NADPH oxidase 4)
- DPEP1 (dipeptidase 1)
- SLAIN1 (SLAIN family member 1)
- PKHD1 (PKHD1 ciliary IPT domain containing fibrocystin/polyductin)
- POMC (proopiomelanocortin)
- SLC7A5 (solute carrier family 7 member 5)
- SCAND1 (SCAN domain containing 1)
- CNBD2 (cyclic nucleotide binding domain containing 2)
- PXMP4 (peroxisomal membrane protein 4)
- ZNF778 (zinc finger protein 778)
- TUBB3 (tubulin beta 3 class III)
- ZEB2 (zinc finger E-box binding homeobox 2)
- NINL (ninein like)
- DLGAP4 (DLG associated protein 4)
- ANGPT1 (angiopoietin 1)
- PIGU (phosphatidylinositol glycan anchor biosynthesis class U)
- UQCC1 (ubiquinol-cytochrome c reductase complex assembly factor 1)
- CBFA2T2 (CBFA2/RUNX1 partner transcriptional co-repressor 2)
- CCND1 (cyclin D1)
- EXOC2 (exocyst complex component 2)
- IRF4 (interferon regulatory factor 4)
- NOL4L (nucleolar protein 4 like)
- ZNF469 (zinc finger protein 469)
- COX4I2 (cytochrome c oxidase subunit 4I2)
- CBFA2T3 (CBFA2/RUNX1 partner transcriptional co-repressor 3)
- NCOA6 (nuclear receptor coactivator 6)
- COMMD7 (COMM domain containing 7)
- MMP24 (matrix metallopeptidase 24)
- RALY (RALY heterogeneous nuclear ribonucleoprotein)
- FTO (FTO alpha-ketoglutarate dependent dioxygenase)
- TYR (tyrosinase)
- FAM182B (family with sequence similarity 182 member B)
- BPIFA2 (BPI fold containing family A member 2)
- ANKRD11 (ankyrin repeat domain 11)
- RAB5IF (RAB5 interacting factor)
- MFSD12 (major facilitator superfamily domain containing 12)
- MSX2 (msh homeobox 2)
- HERC2 (HECT and RLD domain containing E3 ubiquitin protein ligase 2)
- SUN5 (Sad1 and UNC84 domain containing 5)
- PRDM7 (PR/SET domain 7)
- TSPAN10 (tetraspanin 10)
- FBXO31 (F-box protein 31)
- MROH8 (maestro heat like repeat family member 8)
- PIEZO1 (piezo type mechanosensitive ion channel component 1 (Er blood group))
- NPLOC4 (NPL4 homolog, ubiquitin recognition factor)
- DBNDD1 (dysbindin domain containing 1)
